PFOCR Pathways 2023
Organism: Homo sapiens
Source: Enrichr
Each entry lists genes read from a pathway figure of a published paper.

CEBPA, FABP4, TG, PPARA, LPL, FAS (PMC7460314 F2)
NCOR1, HDAC3, NAMPT, SIRT1, CLOCK, EZH2 (PMC3464365 F1)
SMAD3, SMAD2, ILK, PTEN, IGF1, TNF, PDK1, PLD1 (PMC3143906 F3)
SPARC, XYLT2, SOST, DKK1, PLS3 (PMC6397842 F2)
CDK6, CDK4, MYC, BAX, MDM2 (PMC1885790 F3)
EGF, GSK3B, CDK6, CDK4, HGF, TNF, GRB2 (PMC3466406 F7)
RHEB, PTEN, TSC2, TSC1, MTOR (PMC3466807 F1)
RAD51, ATM, NES, BRCA1, BRCA2 (PMC3466981 F3)
VANGL2, EGR1, GSK3A, NAB2, KLF10, LRP6, DAAM1, DKK1 (PMC5869054 F5)
EGF, HHAT, SOX2, SMO, STAT3, NANOG, EGFR, ABCG2 (PMC4837871 F2)
SMAD3, SMAD2, STAT3, RORC, FOXP3 (PMC3467778 F3)
TRAF6, IRAK1, IRAK4, TNF, TLR4 (PMC3469587 F7)
CETP, TG, PC, LPA, LDLR (PMC3469596 F8)
ENDOG, CAD, DIABLO, FAS, HTRA2, TNF, BID (PMC3469602 F4)
ACLY, TG, IL6, FAS, HMGCR (PMC5672637 F10)
GAB1, GRB2, PDK1, MTOR, EGFR (PMC2097959 F2)
APP, INS2, IL6, MAK, LEPR, INS, MTOR, DDO (PMC7316955 F3)
MYCN, HMGA1B, HMGA1, HIPK2, BMI1, MDM2 (PMC3470040 F1)
CDK4, CDK1, PTEN, MMUT, MDM2 (PMC3470116 F6)
SMO, CCND1, SUFU, PTCH1, GLI2, MTOR, GLI1 (PMC3471227 F1)
RHEB, MLST8, PTEN, TSC2, TSC1, RICTOR, MTOR (PMC3428242 F1)
MTRR, BHMT, MTHFR, MTR, TYMS, DHFR (PMC3472623 F1)
CASP9, APAF1, FAS, TRADD, CASP3, FADD, TRAF2, BID (PMC3474186 F3)
CASP9, CASP3, PTEN, MTOR, MDM2 (PMC3474186 F4)
SOX2, RHEB, TSC2, TSC1, PDK1, MTOR (PMC3474261 F1)
IRS1, RHEB, AKT3, AKT1, AKT2, IGF1, TSC2, TSC1 (PMC3476735 F5)
AGO4, AGO2, AGO3, DICER1, DROSHA, AGO1, DGCR8 (PMC3478095 F2)
EOMES, IL4, IL4R, IRF4, ITK (PMC3478592 F1)
RAD17, ATM, RNF8, RAD50, ATR, ATRIP (PMC3478884 F1)
CDKN2A, CDK4, ERBB2, CDK2, EGFR, MDM2 (PMC3478886 F1)
RHEB, MLST8, TSC2, TSC1, DEPTOR, MTOR (PMC3479314 F1)
ACD, CCR1, COMT, LAT, CCR3, CS (PMC3480285 F5)
SRC, IL6, STAT3, IL6R, TYK2, CCN2, JAK1, JAK2 (PMC6104680 F6)
EGF, PAK1, ERBB4, ELF5, AKT1, PRL, TGFA, JAK2 (PMC3262193 F3)
POMC, ARC, CNTF, BDNF, NPY, CRH, AGRP (PMC3480664 F1)
SMAD3, SMAD4, DIABLO, CASP7, CASP3, E2F4 (PMC3481134 F7)
NOTCH1, HEY1, WNT5A, HES1, HES5 (PMC3481284 F8)
ENY2, TIAL1, TF, PMF1, TRF, VPS37D, LCMT2, WARS1 (PMC3481450 F6)
MAF, GSK3B, BAD, ATM, PTEN, BACH1, MDM2 (PMC3481480 F11)
SRC, GSK3B, STAT3, PAX6, RAP1GAP (PMC3481527 F3)
